Organism: Caenorhabditis elegans
Source: WormEnrichr library GO Biological Process 2018
Set type: genes annotated to a Gene Ontology biological process

Genes (33):
- slx-1 (Structure-specific endonuclease subunit SLX1 homolog)
- dhs-28 (Ketoreductase domain-containing protein)
- ced-9 (Apoptosis regulator ced-9)
- sig-7 (Peptidyl-prolyl cis-trans isomerase sig-7)
- egl-1 (Programmed cell death activator egl-1)
- ced-6 (Cell death protein 6)
- ced-7 (ABC transporter ced-7;ABC transporter domain-containing protein)
- pdi-3 (Protein disulfide-isomerase)
- vbh-1 (RNA helicase)
- ced-1 (Cell death abnormality protein 1)
- ced-3 (Cell death protein 3 subunit p17)
- xpf-1 (DNA repair endonuclease XPF)
- jun-1 (BZIP domain-containing protein;Transcription factor jun-1)
- epg-8 (MRG domain-containing protein)
- tsp-14 (Tetraspanin-14)
- puf-5 (Pumilio domain-containing protein 5)
- oma-1 (CCCH-type zinc finger protein oma-1)
- pink-1 (Serine/threonine-protein kinase pink-1, mitochondrial)
- tsp-12 (Tetraspanin-12)
- sem-2 (Transcription factor sem-2)
- src-1 (Tyrosine protein-kinase src-1)
- csp-2 (Putative inactive caspase subunit p14)
- daf-22 (Non-specific lipid-transfer protein-like 2)
- blmp-1 (B lymphocyte-induced maturation protein 1 homolog)
- oma-2 (CCCH-type zinc finger protein oma-2)
- dbt-1 (Lipoamide acyltransferase component of branched-chain alpha-keto acid dehydrogenase complex, mitochondrial)
- clk-1 (NADPH-dependent 3-demethoxyubiquinone 3-hydroxylase, mitochondrial)
- ced-4 (Cell death protein 4)
- csp-3 (Non-catalytic caspase homolog csp-3)
- laf-1 (ATP-dependent RNA helicase laf-1)
- csp-1 (Caspase A subunit p16)
- mus-81 (Crossover junction endonuclease MUS81)
- pab-1 (Polyadenylate-binding protein)

Set: positive regulation of developmental process (GO:0051094)
